Organism: Homo sapiens
Source: Harmonizome dataset TISSUES Text-mining Tissue Protein Expression Evidence Scores
Set type: tissue
Association: protein-tissue associations from automated text-mining of biomedical literature
Measurement: association by text-mining

Genes (203):
PON2, ABCA1, TNF, STX18, SCARB1, NOS2, LAMP1, APOE, LPL, IL1B, LPA, IL6, PTGS2, TLR4, CEL, NFKBIA, CD36, SCARB2, CARD17P, SLC40A1, RHPN1, PON1, KLHL25, MRC1, FBXO9,
APOA1, DECR1, AP3M2, IL1A, HAMP, CASP3, ABCG1, PTBP2, ANTXR1, APOB, ACTA1, DOK2, IL10, TLR2, ALB, GNG12, MYBBP1A, FDPS, SP110, MERTK, ANXA5, MYD88, P2RX7, JUN, PTPN3,
YEATS4, SOD2, PLG, SSR1, ALOX5, RAP1A, PKN2, AKT1, TLR3, TFRC, CCL2, LYZ, PDP1, TPST1, SERPINB2, CD86, RAC3, LY96, TLR9, RAC1, PTBP1, PARP1, CAPN7, LDLR, HSPD1,
FTH1, CAT, SAA1, DDR1, CSF2, STAT1, AHCYL2, PLA2G1B, APOH, HDAC11, ICAM1, YKT6, FYB1, GSR, MAP2K2, FTSJ1, RPS6KA1, FCGR2A, ELANE, TRIO, SRC, IPO7, MPO, SLC15A3, GUK1,
CTSD, AHCYL1, CTSL, CRKL, NQO2, TF, BAX, FDFT1, XAGE1B, FTL, MMP9, IL34, GPX5, PCSK7, GPX4, AKAP5, MAPK1, SAA2, CXCL8, GPX1, ENGASE, TNFRSF11A, COLEC12, FGR, ABCA7,
PTGS1, HMOX1, CALM3, CALM2, IFNA1, CALM1, NFE2, ADA, NEGR1, TGFB1, ANTXR2, BRWD1, NFKBIB, CETP, PDXK, SYK, IL4, RIPK1, IREB2, H2BC26, H2BC18, H2BC9, H2BC5, PLEC, MAFG,
VPS11, H2BC1, PLCG1, IRAK2, IRAK1, ELOVL4, PKD2L1, YJU2B, CD80, H2BC7, H2BC4, C3, SLC11A2, CCL3, MAPK8, CERK, CPD, RGS1, LYN, ITGAM, LIPA, CXCL10, FCGR1A, PRCP, FECH,
ERP29, LAMP2, LEPR, HSPA4, PRF1, IFNG, PCTP, PDCD5, GUSB, STIP1, SH2D3A, SCARF1, SLC25A16, SPINK5, NOS3, CSK, SUCLG2, PTS, IL10RA, E2F5, MYDGF, ITPR1, MSR1, PLCG2, NLRC4,
CDKN2D, IKBKB, PPARG

Set: histiocytic lymphoma cell
The most common aggressive form of non-Hodgkin lymphoma. It occurs in both diffuse and nodular form. The large cells may have cleaved and non-cleaved nuclei. (BRENDA Tissue and Enzyme Source Ontology, BTO_0001738)
